Organism: Homo sapiens
Source: Human Phenotype Ontology gene annotations

Genes with this phenotype in their diseases (1):
- AMOTL1 (angiomotin like 1): craniofaciocardiohepatic syndrome (OMIM:621192, 1/1)

Phenotype: Deviated nasal tip
Nasal tip positioned to one side of the midline.
Identifier: HP:0011831
Synonyms: Asymmetry of nasal tip; Asymmetry of tip of nose; Crooked nasal tip; Crooked tip of nose; Deviated tip of nose; Nasal tip, deviated
Parent terms: is a Abnormal nasal tip morphology
